Organism: Rattus norvegicus
Source: Rat Genome Database disease ontology annotations
Evidence codes: ISO sequence orthology

Genes annotated directly (1):
- Ivd (isovaleryl-CoA dehydrogenase): ISO from CTD; ISO from OMIM; ISO from ClinVar PMID:10677295

Disease: isovaleric acidemia
An organic acidemia that disrupts or prevents normal metabolism of the branched-chain amino acid leucine.
Identifier: DOID:14753
Synonyms: isovaleric acid CoA dehydrogenase deficiency; isovaleric acidemia, type I; Isovaleric Acidemia, Type II; Isovaleric Acidemia, Type III; isovaleric aciduria; Isovaleryl CoA carboxylase deficiency
Parent terms: is a organic acidemia; is a amino acid metabolic disorder
